Organism: Mus musculus
Source: TISSUES (Jensen lab), knowledge channel; confidence from 1 to 5
Aspect: BrendaTissueOBO

Genes annotated directly (1):
- Erbb3 (erb-b2 receptor tyrosine kinase 3): confidence 4, UniProtKB-RC

Term: muscle fibre
An elongated contractile cell that forms the muscles of the body.
Identifier: BTO:0000888
Parent terms: part of muscle
